# Smith-McCort dysplasia 2

Organism: Danio rerio
Source: Alliance of Genome Resources disease annotations
Evidence codes: IEA electronic annotation

A Smith-McCort dysplasia that is characterized by short trunk dwarfism with a barrel-shaped chest, rhizomelic limb shortening and that has material basis in homozygous or compound heterozygous mutation in the RAB33B gene on chromosome 4q31.

Associated genes (1):
- rab33ba (RAB33B, member RAS oncogene family a): implicated via orthology, IEA based on RAB33B (Hsa), Rab33b (Mmu)

Identifier: DOID:0081271
Synonyms: SMC2
Parent terms: is a Smith-McCort dysplasia
